Cell type: Splat_366, allen brain
Species: Homo sapiens
Database: Human Reference Atlas ASCT+B tables
Located in: brain
Organ: allen brain
References: Siletti, Kimberly et al. 2022. "Transcriptomic diversity of cell types across the adult human brain." bioRxiv. https://doi.org/10.1101/2022.10.12.511898; https://doi.org/10.1101/2022.10.12.511898

Gene markers (4):
DACH1 EBF3 KLHL1 TCF7L2
